microRNA set: AC004920.3
Species: Homo sapiens
Database: miEAA, NPInter precursor

microRNAs (1):
- hsa-mir-6838
